Organism: Caenorhabditis elegans
Source: Alliance of Genome Resources disease annotations
Evidence codes: IEA electronic annotation

Associated genes (1):
- egl-15 (Myoblast growth factor receptor egl-15;receptor protein-tyrosine kinase): implicated via orthology, IEA based on FGFR2 (Hsa)

Disease: female breast carcinoma
A breast carcinoma that is manifested in the female breast.
Identifier: DOID:7843
Synonyms: carcinoma of female breast; mammary carcinoma of female breast
Parent terms: is a female breast cancer; is a breast carcinoma
